microRNA set: SLC4A2
Species: Homo sapiens
Database: miEAA, NPInter mature

microRNAs (4):
- hsa-miR-670-5p
- hsa-miR-455-3p
- hsa-miR-615-3p
- hsa-miR-16-1-3p
